GO term: dolichyl-phosphate-mannose-protein mannosyltransferase complex
Species: Bos taurus
Database: Gene Ontology annotations
Description: A complex that possesses dolichyl-phosphate-mannose-protein mannosyltransferase activity; usually includes members of the PMT1 and PMT2 protein subfamilies.
Identifier: GO:0031502
Synonyms: protein O-mannosyltransferase complex
Parent terms: is a mannosyltransferase complex; is a membrane protein complex; is a endoplasmic reticulum protein-containing complex; part of endoplasmic reticulum membrane
Aspect: cellular component
Evidence codes: IEA electronic annotation

Genes annotated directly (2):
- POMT1 (protein O-mannosyltransferase 1): part of, IEA
- POMT2 (protein O-mannosyltransferase 2): part of, IEA
